GO term: negative regulation of cAMP/PKA signal transduction
Species: Caenorhabditis elegans
Database: Gene Ontology annotations
Description: Any process that stops, prevents or reduces the frequency, rate or extent of cAMP/PKA signal transduction.
Identifier: GO:0141162
Synonyms: negative regulation of cAMP/PKA signaling
Parent terms: is a regulation of cAMP/PKA signal transduction; is a negative regulation of intracellular signal transduction
Regulates: negatively regulates cAMP/PKA signal transduction
Aspect: biological process
Evidence codes: IBA biological aspect of ancestor

Genes annotated directly: involved in, IBA (6):
- pde-1 (Phosphodiesterase;putative 3',5'-cyclic phosphodiesterase pde-1)
- pde-4 (Phosphodiesterase;putative 3',5'-cyclic-AMP phosphodiesterase pde-4)
- pde-6 (Phosphodiesterase;putative 3',5'-cyclic phosphodiesterase pde-6)
- pde-5 (putative 3',5'-cyclic phosphodiesterase pde-5)
- pde-2 (putative 3',5'-cyclic phosphodiesterase pde-2)
- pde-3 (Phosphodiesterase;putative 3',5'-cyclic phosphodiesterase pde-3)
